Organism: Homo sapiens
Source: miEAA, miRBase Seed family mature

microRNAs (1):
hsa-miR-6770-5p

microRNA set: GAGAAGG
